# histone H3K27 methyltransferase activity

Organism: Danio rerio
Source: Gene Ontology annotations
Aspect: molecular function
Evidence codes: IBA biological aspect of ancestor; IEA electronic annotation; IMP mutant phenotype; ISS sequence or structural similarity

Catalysis of the reaction: S-adenosyl-L-methionine + histone H3 L-lysine (position 27) = S-adenosyl-L-homocysteine + histone H3 N6-methyl-L-lysine (position 27). This reaction is the addition of a methyl group to the lysine residue at position 27 of the histone H3 protein.

Genes annotated directly (4):
- jarid2b (jumonji and AT-rich interaction domain containing 2b): contributes to, ISS
- ezh1 (enhancer of zeste 1 polycomb repressive complex 2 subunit): enables, IEA; IBA
- nsd3 (nuclear receptor binding SET domain protein 3): enables, IEA
- ezh2 (enhancer of zeste 2 polycomb repressive complex 2 subunit): enables, IMP PMID:28887218; IEA; IBA

Identifier: GO:0046976
Synonyms: histone H3K27 methylase activity; histone lysine N-methyltransferase activity (H3-K27 specific); histone methylase activity (H3-K27 specific); histone methylase activity (H3-K56 specific); histone methyltransferase activity (H3-K27 specific); histone-H3K27 methyltransferase activity
Parent terms: is a protein-lysine N-methyltransferase activity; is a histone H3 methyltransferase activity
Child terms with annotated genes: histone H3K27 trimethyltransferase activity (2); histone H3K27 dimethyltransferase activity (1)
